Organism: Homo sapiens
Source: ChEA3 tissue library, osteoblast
Content: genes co-expressed with the factor in samples of this tissue

Co-expressed genes (300):
HEPN1, ANKRD36BP1, RP11-566K19.11, AC104389.31, CTD-2287O16.3, AC016724.6, CT45A1, FABP5P12, RP1-34B20.19, RP11-453N3.1, AC009237.5, EEF1A1P37, RP11-2G17.1, RP11-115M14.1, RP11-321E2.10, HSPE1P6, RP11-496I2.8, AC005336.5, OR2B11, SPANXN4, RP11-433C9.3, RP11-852E15.1, RP1-191J18.65, RP11-155N3.4, AHCYP4,
RP11-507D14.4, RP13-228J13.8, RP11-375N9.2, TFF3, TNP2, SNX33P1, CLPSL2, RP11-811O14.1, OR1N2, CSAG1, ARSLP1, CFAP144, CRH, MTCO2P19, HIGD1AP4, SFTA2, RP4-761I2.5, RP11-284B18.3, HMGB3P6, RP11-1379J22.7, TMEM215, NEUROG3, KRT18P17, RPS17P11, CKAP2P1,
OR2B2, RP11-122G18.9, RPSAP59, BTF3L4P4, NEK2P2, PRKCQ, CASR, VDAC2P3, RP11-274J2.1, AC092570.4, SIRPG, RBMXP2, RP11-815J4.7, LARGE2, HPCA, AC243790.1, SUMO1P3, SLC25A24P1, CTC-432M15.3, H3P38, AC098828.3, RP11-5P18.10, HTR4, API5P2, RP1-89D4.1,
MT1DP, RP11-178D12.2, NFE2L3, GRHL3, RP11-544M22.13, XXBAC-BPG181B23.6, TRAJ3, TCL1B, TNFRSF8, GPS2P1, RP11-251G23.2, CTC-571O20.1, ULK4P3, GOLT1A, GPR152, FTH1P22, OR7E11P, RP11-253I19.4, SPANXA1, SPANXA2, DEFA8P, PIANP, ST8SIA6, CYP2S1, NLRP3,
UCP1, AC083863.5, JUP, HPCAL4, KCNH3, IFNLR1, DMBT1, ANKRD20A10P, RP11-751K21.1, SPATA32, PRR13P3, RAB39A, MERTK, NPFFR2, ARAP2, CSAG2, UGT3A2, TMEM255A, FABP5P1, TCHHL1, TRBV7-2, HES7, C10orf95, FMNL1, EEF1A1,
NOD2, RPS3AP5, HMGB1P13, RPS3AP49, NIPSNAP1, TEKT2, CPVL, TLX2, AC092570.3, HSPE1P25, HCAR3, RP11-778D9.4, LPAR3, RP11-164H5.1, RPL12P37, TRIM49D2, DENND2A, MX1, FAM53C, IL20, GOT2, OR7E19P, SALL2, SPMIP10, RP11-728K20.1,
ZCCHC12, F11R, HMGA1P3, RSAD2, FAM169A, TPM3P1, RP11-326A13.3, TP53, EHD4, RACK1, GAPDH, PPP4R3C, NUP210, FETUB, PML, UBB, ADAM8, CHRFAM7A, NBPF5P, PRPF6, CCL4L2, HMGA1, CPNE1, RP11-69M1.1, BNIP3P15,
OR2B8, FOXE1, CCDC92B, TUBB4A, QARS, KYAT1, SLC10A4, ACOD1, SLFN13, YPEL5P2, MICB, DRD2, TBC1D22B, OAS2, ZNF185, ANO7L1, CSTF1, CKMT1A, DENND1C, PUDPP2, NHLRC4, ITGB4, INTS9, GRIK5, CADM4,
CAND2, EIF4A1P10, BAHD1, TFIP11, OR5P1P, PPIAP21, GABRD, TLX1, MMS19, RP1-96H9.5, TNIP1, MYO5C, NEDD4L, ARL14, CTC-421K24.1, RFX5, KCNAB3, PLA2G3, PIK3CD, WDR82P2, RP11-366I13.3, INPP5D, KCNJ5-AS1, IFITM8P, UCP2,
STAU1, OAS3, ZDHHC19, RP11-432M8.12, DEFA9P, ENO1P1, HERC5, SOX7, HASPIN, PTDSS2, RPL4, USP43, CMTR1, TRPC4AP, IRAK2, KDF1, INPP5J, JMJD7, SLC38A3, RPL7AP38, RP11-404K5.2, APBB1, MCM2, DDX28, RP11-736N17.11,
EDDM3B, MACROH2A1, EFTUD2, RPL27AP, FOXA3, FAM131C, SDC1, RGL2, CDIP1, AC009133.22, AC024060.1, TMEM102, NFKB2, TMCC3, FCMR, CLCA2, RP11-24C14.1, EMID1, JADE2, GRB7, IP6K1, PTOV1, ILRUN, PLS1, RP11-401E9.3,
MCIDAS, SAA4, NMT1, EFNA1, PIM2, KCTD14, MRPL49, OSBP2, UBD, RNF2P1, AC016716.1, DNAAF19, EXOSC3P2, VPS33A, MYH15, ATP5PBP3, SLC25A3, HCK, RP11-160N1.11, SLC37A4, RP5-875O13.7, DND1P1, ITPRIPL1, GEMIN4, RPL37AP8

Transcription factor: GSX2 (GS homeobox 2)
